Organism: Homo sapiens
Source: Enrichr library Epigenomics Roadmap HM ChIP-seq
Set type: genes marked by a histone modification in a cell type, from ChIP-seq
Resource: http://www.roadmapepigenomics.org/

Genes (748):
ABCA12, ABCA6, ABCG1, ABHD4, ABI3BP, ACO1, ACSL4, ACSS3, ACTA2, ACTR3B, ADAM19, ADAMTSL1, ADH1A, ADH1B, ADH1C, ADIPOR1, ADORA3, ADRA1B, ADRB2, AHR, AIG1, AK5, AKIRIN1, AKT3, ALAD,
ALCAM, ALDOA, ALG14, ALPK1, ALPK2, AMOTL1, AMT, ANGPTL4, ANKRD33, ANKRD40, ANKRD52, ANXA1, ANXA11, AOX1, APBB2, APOBEC4, ARCN1, ARGLU1, ARHGAP18, ARHGAP31, ARHGEF6, ARID5B, ARL14, ARL16, ARL6IP5,
ARSI, ARSJ, ART4, ASAP2, ASB2, ASPN, ATG10, ATP10D, ATP2B4, ATP6V0A1, ATP8B4, AUH, AVPI1, B3GALT2, BAIAP2L1, BAZ2B, BCAT1, BCCIP, BCL9, BDKRB2, BEND6, BEST1, BICD1, BIN3, BNC2,
BTG4, C1QTNF6, C1QTNF9, C1QTNF9B, C1S, C3AR1, CA12, CA13, CAB39, CAB39L, CALCOCO1, CALCRL, CALU, CAPRIN2, CAPZA1, CASP4, CASP5, CBR1, CC2D2A, CCBE1, CCDC50, CCDC83, CCNI, CCRL2, CD109,
CD160, CD274, CD59, CD9, CDCP1, CDH17, CDH6, CDK17, CDKN1B, CEACAM1, CEACAM21, CEACAM5, CEACAM6, CEACAM7, CENPO, CEP41, CEP44, CFH, CFLAR, CHD9, CHEK1, CHM, CKS1B, CLCF1, CLCN4,
CLDN1, CLDN11, CLDN16, CLDN4, CLEC14A, CLEC3B, CLIP4, CLU, CMAHP, CMTM6, COG5, COL3A1, COL4A5, COL4A6, COL5A2, COMMD7, COQ5, CORO1C, COTL1, CPA6, CPSF6, CREB3L1, CREB5, CRYAB, CRYBA1,
CSDC2, CSNK2A1, CSNK2A3, CSPP1, CSRP2, CTBS, CTNNAL1, CTNND1, CTSC, CTSK, CTSO, CTSS, CUEDC1, CUTA, CWC22, CXCL1, CXCL2, CXCL3, DAB2, DACT1, DAP, DCBLD1, DDAH1, DDX60, DECR1,
DEK, DGKA, DHX32, DIO1, DLC1, DNAH3, DNAJA3, DNAJB4, DNAJB7, DNAJC15, DNAJC5B, DOCK10, DOHH, DPYSL3, DRAM1, DRP2, DST, DTWD1, DUS4L, DUSP1, DYNLT1, DYNLT3, ECH1, ECHDC1, ECM2,
EDN2, EEFSEC, EHF, EID1, EIF3B, EIF3G, EML5, ENAM, EPHX4, EPS15, EVI2A, EXO1, FABP6, FAM111A, FAM13A, FAM193B, FANCC, FAP, FASTKD2, FAT1, FBXO38, FBXO8, FCRLA, FEN1, FERMT3,
FGF1, FILIP1, FILIP1L, FJX1, FKBP11, FKBP8, FLNC, FMN1, FN1, FOSL2, FOXP1, FRK, FRMD8, FRMD8P1, FSBP, FST, FURIN, FZD6, FZD7, FZR1, GALM, GALNT3, GALNT4, GALNT6, GBP1,
GBP2, GBP3, GDPD4, GGT5, GIT2, GJA1, GKN2, GLI3, GLIPR1, GLIPR1L2, GLIS1, GLRX, GMPR, GNA13, GNAI1, GNB4, GPC6, GPR156, GPR39, GPR85, GREM2, GRIPAP1, GRPR, GSTO1, GTF2F2,
GTF2H5, GTPBP2, GTSF1L, GXYLT1, HAS2, HBB, HBD, HBE1, HDDC2, HEATR5A, HEBP1, HEPACAM, HGS, HMCN1, HMGA2, HMGN5, HNMT, HPCAL1, HSD17B6, HSPB2, HSPB3, HSPB8, HTR1D, HYI, IBTK,
IFI44L, IFIT1, IFIT1B, IFIT2, IFITM2, IFITM3, IFRD1, IFT57, IGF1, IGFBP3, IGFBP5, IGFBP6, IGFBP7, IGFN1, IGSF23, IKBKG, IL13RA1, IL15, IL17RE, IL1B, IL1RAPL1, IL20RB, IL21R, IL31RA, IL6ST,
IL7R, INMT, INPP5B, ITGA2, ITGA3, ITGA7, ITGAE, ITGB7, ITPRIP, ITPRIPL2, KATNAL1, KCNE4, KCNJ6, KCNRG, KCTD20, KCTD3, KHDRBS1, KIAA0586, KISS1, KLF10, KLF7, KLF9, KLHL15, KRTAP1-1, KRTAP1-3,
KRTAP1-4, KRTAP1-5, KRTAP2-1, KRTAP2-2, KRTAP2-3, KRTAP2-4, LARP1, LAT2, LBH, LCTL, LDLR, LHFPL2, LIN54, LIPC, LMBRD1, LMNA, LOXL1, LOXL4, LPP, LRCH2, LRIG3, LRRC25, LRRTM2, LSG1, LY6K,
LY96, LYPLA2, LYPLAL1, LYZL1, LYZL2, MAD2L1BP, MADD, MAGI1, MAMDC2, MAP2K6, MAP4K3, MAT2A, MATR3, MCC, MDFIC, MDH1B, ME1, MECR, MEPE, MET, MFAP4, MGST2, MID1IP1, MIR107, MIR155,
MIR181A2, MIR181B2, MIR199A2, MIR30B, MIR34B, MIR377, MIR496, MKLN1, MLC1, MME, MMP3, MNAT1, MNDA, MNT, MOCS1, MPV17, MRGPRF, MT1X, MT2A, MTMR11, MTMR2, MTPAP, MTRF1, MYBPHL, MYLIP,
MYOCD, NAB1, NALCN, NBAS, NCEH1, NCKAP5, NCOA7, NDFIP1, NDRG1, NDUFC2, NDUFC2-KCTD14, NEIL3, NEK7, NEXN, NFIL3, NFKBIZ, NIPAL3, NLRP1, NMI, NPTN, NQO1, NR2F2, NTPCR, NUDT13, NYNRIN,
OGFRL1, OLFML2A, OLFML3, OPN3, OR2F2, OR4F6, OR51E1, OR51T1, OR52H1, OR5B2, OR5B21, ORMDL3, OSMR, OSR1, OXTR, PALMD, PAMR1, PAPPA, PAPSS2, PARD3B, PARVA, PASD1, PBX1, PCOLCE, PDE4DIP,
PDE7B, PDGFD, PDK1, PDLIM1, PDLIM2, PDLIM5, PDZD9, PERP, PF4, PF4V1, PFDN4, PHACTR2, PHRF1, PI4K2A, PI4KB, PICALM, PIGK, PIK3CG, PIP5K1A, PIR, PITX1, PKP3, PLAC8, PLCE1, PLD1,
PLEKHA4, PLEKHA6, PLEKHF1, PLEKHF2, PLOD2, PLS1, PLS3, PLSCR1, POC1B, POC1B-GALNT4, POMP, POPDC3, PPARG, PPIL1, PPP1R36, PPP4R1, PRCD, PRDM10, PRDM8, PRKAA1, PRKCI, PRR16, PRRC2C, PRSS23, PSG1,
PSG3, PSG4, PSG6, PSG7, PSG8, PSG9, PSMB5, PTGER2, PTGS1, PTGS2, PTN, PTPN14, PTPN21, PTPRH, PTPRK, PTPRQ, PTRHD1, PTX3, PVT1, PXK, PYHIN1, QSOX1, QTMAN, RAB7A, RAB8B,
RANBP6, RANGAP1, RASAL2, RASGRP3, RASSF3, RASSF5, RBMS1, RBMS3, RBPMS, RCBTB1, REG4, REXO2, RFTN1, RFTN2, RHBDD2, RHOJ, RICTOR, RIOK2, RNF24, ROBO4, ROCK2, RPS27L, S100A1, S100A16, S100A4,
SACK1B, SALL1, SAMD12, SAT1, SCOC, SEMA3B, SEMA3C, SERAC1, SERPINB8, SGCZ, SGIP1, SH2D6, SH3BGRL, SH3D19, SH3TC2, SHC1, SHC3, SIAE, SIK3, SLC14A1, SLC14A2, SLC16A4, SLC19A2, SLC25A15, SLC25A45,
SLC2A14, SLC2A2, SLC2A3, SLC46A3, SLC4A4, SLC67A1, SLC7A5, SLC8A1, SLC9A7, SLC9A8, SLFN12, SLFN12L, SMAD7, SMAGP, SMC5, SMG9, SMNDC1, SMPD1, SNPH, SNTB1, SOX5, SP140, SP140L, SP3, SPATA24,
SPATS2L, SPEG, SPRYD3, SPTLC3, SRA1, SREK1IP1, SRP72, ST7L, STAG1, STAM, STAT4, STK40, SYNPO2L, TANC1, TBC1D22B, TBL1X, TBL1Y, TCF4, TFPI, TIAM2, TICAM2, TIGD2, TIMM9, TLR1, TLR6,
TM4SF19, TM4SF4, TMCO4, TMCO5A, TMEM100, TMEM109, TMEM114, TMEM140, TMEM164, TMEM168, TMEM184A, TMEM217, TMEM217B, TMEM71, TMEM92, TMIGD1, TMOD1, TMT1A, TNC, TNFAIP6, TNFRSF19, TNFSF10, TNFSF18, TNRC6A, TRAF1,
TRIM25, TRIM34, TRIM38, TRIM44, TRIM54, TRPA1, TRPC4, TRUB1, TSC1, TSKS, TSLP, TSPAN10, TTC39C, TTLL7, TUBA1C, TUFT1, TXLNB, TXN2, UBE2N, UBE2NL, UBE2R2, UBE4B, UFC1, ULBP1, ULBP2,
ULBP3, UNC79, UNK, UROS, USP32, USP54, USP6, UTP23, VAMP4, VAMP5, VAT1L, VEZF1, VGLL3, VIM, VIT, VNN1, VOPP1, VPS25, WASH2P, WASH3P, WASH4P, WASH6P, WASHC1, WDFY3, WFDC1,
WNT2, WSB2, WWTR1, YIPF1, YTHDF2, ZBTB44, ZC3H7B, ZCCHC9, ZDHHC5, ZEB1-AS1, ZFHX4, ZFPM2, ZMYND11, ZNF486, ZNF506, ZNF598, ZNF679, ZNF697, ZNF722, ZNF735, ZNF804A, ZXDA, ZXDB

Set: H2BK20ac IMR90
